# Cation Channel Complex (GO:0034703)

Organism: Homo sapiens
Source: Enrichr library GO Cellular Component 2026
Set type: genes annotated to a Gene Ontology cellular component
Resource: http://www.geneontology.org/

Genes (51):
CNGB1, CASQ2, PKD2, TRPC5, PKD1L1, SCNN1D, TRPM4, CALM3, MICU1, HTR3B, KCNK4, SCNN1G, MCUB, TRPC6, SCNN1B, PTPA, PKD2L1, CNGB3, ORAI1, UNC80, MICU2, CNGA1, KCNA5, PDE4D, HTR3A,
TRPC3, CNGA2, RYR3, TRPC7, TRPC4, PKD1L3, KCNAB1, ATP2A1, SCNN1A, PRKACA, FKBP1B, RYR1, AKAP6, ASPH, CALM2, KCNA6, MCU, AKAP9, CALM1, CNGA4, RYR2, SESTD1, TRPC1, KCNK1, PKD1,
CNGA3
